# KDM5B (lysine demethylase 5B) (part 4 of 8)

Organism: Homo sapiens
Source: GTRD 20.06
Method: at least one ChIP-seq meta-cluster of the factor in the promoter, -1000 to +100 bp from the transcription start site

Bound genes, continued:
ENSG00000260170, ENSG00000260173, ENSG00000260209, ENSG00000260213, ENSG00000260219, ENSG00000260233, ENSG00000260249, ENSG00000260274, ENSG00000260281, ENSG00000260282, ENSG00000260285, ENSG00000260338, ENSG00000260342, ENSG00000260352, ENSG00000260404, ENSG00000260411, ENSG00000260420, ENSG00000260430, ENSG00000260441, ENSG00000260443, ENSG00000260455, ENSG00000260475, ENSG00000260483, ENSG00000260488, ENSG00000260493,
ENSG00000260498, ENSG00000260519, ENSG00000260526, ENSG00000260537, ENSG00000260565, ENSG00000260572, ENSG00000260608, ENSG00000260641, ENSG00000260650, ENSG00000260657, ENSG00000260669, ENSG00000260714, ENSG00000260729, ENSG00000260735, ENSG00000260742, ENSG00000260774, ENSG00000260778, ENSG00000260782, ENSG00000260797, ENSG00000260803, ENSG00000260806, ENSG00000260837, ENSG00000260851, ENSG00000260874, ENSG00000260899,
ENSG00000260908, ENSG00000260910, ENSG00000260923, ENSG00000260924, ENSG00000260927, ENSG00000260992, ENSG00000261002, ENSG00000261029, ENSG00000261054, ENSG00000261067, ENSG00000261071, ENSG00000261147, ENSG00000261202, ENSG00000261215, ENSG00000261220, ENSG00000261226, ENSG00000261227, ENSG00000261242, ENSG00000261303, ENSG00000261326, ENSG00000261332, ENSG00000261349, ENSG00000261356, ENSG00000261416, ENSG00000261420,
ENSG00000261423, ENSG00000261427, ENSG00000261429, ENSG00000261431, ENSG00000261437, ENSG00000261439, ENSG00000261459, ENSG00000261471, ENSG00000261485, ENSG00000261487, ENSG00000261514, ENSG00000261522, ENSG00000261553, ENSG00000261575, ENSG00000261595, ENSG00000261604, ENSG00000261606, ENSG00000261635, ENSG00000261645, ENSG00000261717, ENSG00000261759, ENSG00000261761, ENSG00000261793, ENSG00000261804, ENSG00000261810,
ENSG00000261832, ENSG00000261884, ENSG00000261886, ENSG00000262001, ENSG00000262099, ENSG00000262235, ENSG00000262294, ENSG00000262302, ENSG00000262304, ENSG00000262352, ENSG00000262420, ENSG00000262481, ENSG00000262560, ENSG00000262583, ENSG00000262587, ENSG00000262633, ENSG00000262660, ENSG00000262678, ENSG00000262681, ENSG00000262691, ENSG00000262703, ENSG00000262708, ENSG00000262728, ENSG00000262831, ENSG00000262879,
ENSG00000263013, ENSG00000263017, ENSG00000263020, ENSG00000263063, ENSG00000263096, ENSG00000263125, ENSG00000263146, ENSG00000263212, ENSG00000263237, ENSG00000263293, ENSG00000263307, ENSG00000263311, ENSG00000263370, ENSG00000263482, ENSG00000263585, ENSG00000263620, ENSG00000263627, ENSG00000263709, ENSG00000263809, ENSG00000263829, ENSG00000263884, ENSG00000263917, ENSG00000263934, ENSG00000263963, ENSG00000264029,
ENSG00000264040, ENSG00000264066, ENSG00000264070, ENSG00000264093, ENSG00000264148, ENSG00000264187, ENSG00000264289, ENSG00000264300, ENSG00000264431, ENSG00000264443, ENSG00000264488, ENSG00000264538, ENSG00000264545, ENSG00000264575, ENSG00000264589, ENSG00000264668, ENSG00000264714, ENSG00000264772, ENSG00000264813, ENSG00000264834, ENSG00000264845, ENSG00000264860, ENSG00000264914, ENSG00000264920, ENSG00000264970,
ENSG00000265008, ENSG00000265028, ENSG00000265041, ENSG00000265257, ENSG00000265313, ENSG00000265342, ENSG00000265401, ENSG00000265451, ENSG00000265453, ENSG00000265818, ENSG00000265888, ENSG00000265936, ENSG00000265982, ENSG00000266013, ENSG00000266036, ENSG00000266149, ENSG00000266155, ENSG00000266179, ENSG00000266190, ENSG00000266202, ENSG00000266208, ENSG00000266288, ENSG00000266441, ENSG00000266445, ENSG00000266527,
ENSG00000266575, ENSG00000266673, ENSG00000266718, ENSG00000266824, ENSG00000266865, ENSG00000266885, ENSG00000266891, ENSG00000266904, ENSG00000266910, ENSG00000266929, ENSG00000266933, ENSG00000266950, ENSG00000266955, ENSG00000266959, ENSG00000266960, ENSG00000266969, ENSG00000266978, ENSG00000267001, ENSG00000267002, ENSG00000267022, ENSG00000267036, ENSG00000267047, ENSG00000267048, ENSG00000267059, ENSG00000267084,
ENSG00000267110, ENSG00000267120, ENSG00000267121, ENSG00000267140, ENSG00000267144, ENSG00000267147, ENSG00000267157, ENSG00000267173, ENSG00000267174, ENSG00000267179, ENSG00000267188, ENSG00000267191, ENSG00000267228, ENSG00000267239, ENSG00000267261, ENSG00000267265, ENSG00000267268, ENSG00000267278, ENSG00000267280, ENSG00000267282, ENSG00000267287, ENSG00000267299, ENSG00000267312, ENSG00000267314, ENSG00000267321,
ENSG00000267322, ENSG00000267325, ENSG00000267332, ENSG00000267334, ENSG00000267340, ENSG00000267348, ENSG00000267352, ENSG00000267360, ENSG00000267375, ENSG00000267383, ENSG00000267385, ENSG00000267395, ENSG00000267396, ENSG00000267416, ENSG00000267422, ENSG00000267432, ENSG00000267471, ENSG00000267472, ENSG00000267475, ENSG00000267477, ENSG00000267518, ENSG00000267519, ENSG00000267530, ENSG00000267532, ENSG00000267533,
ENSG00000267552, ENSG00000267582, ENSG00000267591, ENSG00000267594, ENSG00000267598, ENSG00000267628, ENSG00000267634, ENSG00000267648, ENSG00000267653, ENSG00000267654, ENSG00000267658, ENSG00000267661, ENSG00000267676, ENSG00000267681, ENSG00000267685, ENSG00000267699, ENSG00000267737, ENSG00000267740, ENSG00000267750, ENSG00000267751, ENSG00000267760, ENSG00000267764, ENSG00000267765, ENSG00000267778, ENSG00000267852,
ENSG00000267858, ENSG00000267905, ENSG00000267952, ENSG00000267980, ENSG00000267986, ENSG00000267990, ENSG00000268049, ENSG00000268061, ENSG00000268080, ENSG00000268083, ENSG00000268107, ENSG00000268133, ENSG00000268149, ENSG00000268163, ENSG00000268173, ENSG00000268186, ENSG00000268230, ENSG00000268266, ENSG00000268361, ENSG00000268364, ENSG00000268400, ENSG00000268510, ENSG00000268543, ENSG00000268614, ENSG00000268643,
ENSG00000268723, ENSG00000268729, ENSG00000268744, ENSG00000268750, ENSG00000268784, ENSG00000268790, ENSG00000268797, ENSG00000268858, ENSG00000268869, ENSG00000268870, ENSG00000268879, ENSG00000268889, ENSG00000268957, ENSG00000268975, ENSG00000269014, ENSG00000269026, ENSG00000269038, ENSG00000269054, ENSG00000269095, ENSG00000269107, ENSG00000269110, ENSG00000269118, ENSG00000269139, ENSG00000269145, ENSG00000269181,
ENSG00000269242, ENSG00000269303, ENSG00000269307, ENSG00000269352, ENSG00000269388, ENSG00000269403, ENSG00000269469, ENSG00000269473, ENSG00000269476, ENSG00000269514, ENSG00000269516, ENSG00000269533, ENSG00000269580, ENSG00000269590, ENSG00000269646, ENSG00000269680, ENSG00000269749, ENSG00000269755, ENSG00000269859, ENSG00000269921, ENSG00000269954, ENSG00000269961, ENSG00000269968, ENSG00000270024, ENSG00000270084,
ENSG00000270136, ENSG00000270177, ENSG00000270299, ENSG00000270316, ENSG00000270330, ENSG00000270332, ENSG00000270344, ENSG00000270378, ENSG00000270412, ENSG00000270419, ENSG00000270427, ENSG00000270433, ENSG00000270435, ENSG00000270443, ENSG00000270469, ENSG00000270504, ENSG00000270532, ENSG00000270533, ENSG00000270549, ENSG00000270604, ENSG00000270607, ENSG00000270666, ENSG00000270673, ENSG00000270705, ENSG00000270729,
ENSG00000270761, ENSG00000270775, ENSG00000270799, ENSG00000270808, ENSG00000270839, ENSG00000270876, ENSG00000270914, ENSG00000270929, ENSG00000270982, ENSG00000270986, ENSG00000270993, ENSG00000271002, ENSG00000271040, ENSG00000271086, ENSG00000271099, ENSG00000271119, ENSG00000271129, ENSG00000271180, ENSG00000271190, ENSG00000271192, ENSG00000271200, ENSG00000271216, ENSG00000271220, ENSG00000271253, ENSG00000271269,
ENSG00000271275, ENSG00000271283, ENSG00000271335, ENSG00000271361, ENSG00000271362, ENSG00000271380, ENSG00000271399, ENSG00000271404, ENSG00000271414, ENSG00000271443, ENSG00000271495, ENSG00000271538, ENSG00000271576, ENSG00000271581, ENSG00000271664, ENSG00000271680, ENSG00000271707, ENSG00000271714, ENSG00000271727, ENSG00000271741, ENSG00000271779, ENSG00000271784, ENSG00000271849, ENSG00000271853, ENSG00000271855,
ENSG00000271857, ENSG00000271888, ENSG00000271918, ENSG00000271938, ENSG00000271949, ENSG00000271991, ENSG00000272057, ENSG00000272081, ENSG00000272086, ENSG00000272104, ENSG00000272139, ENSG00000272145, ENSG00000272146, ENSG00000272162, ENSG00000272172, ENSG00000272192, ENSG00000272195, ENSG00000272205, ENSG00000272259, ENSG00000272269, ENSG00000272273, ENSG00000272277, ENSG00000272282, ENSG00000272297, ENSG00000272346,
ENSG00000272356, ENSG00000272374, ENSG00000272384, ENSG00000272410, ENSG00000272438, ENSG00000272455, ENSG00000272459, ENSG00000272476, ENSG00000272502, ENSG00000272523, ENSG00000272524, ENSG00000272525, ENSG00000272546, ENSG00000272556, ENSG00000272562, ENSG00000272617, ENSG00000272645, ENSG00000272647, ENSG00000272657, ENSG00000272662, ENSG00000272663, ENSG00000272677, ENSG00000272679, ENSG00000272692, ENSG00000272693,
ENSG00000272710, ENSG00000272721, ENSG00000272724, ENSG00000272734, ENSG00000272741, ENSG00000272752, ENSG00000272762, ENSG00000272772, ENSG00000272822, ENSG00000272853, ENSG00000272869, ENSG00000272888, ENSG00000272894, ENSG00000272896, ENSG00000272897, ENSG00000272916, ENSG00000272921, ENSG00000272931, ENSG00000272933, ENSG00000272967, ENSG00000272969, ENSG00000272980, ENSG00000272994, ENSG00000273004, ENSG00000273015,
ENSG00000273025, ENSG00000273047, ENSG00000273049, ENSG00000273062, ENSG00000273084, ENSG00000273106, ENSG00000273129, ENSG00000273137, ENSG00000273154, ENSG00000273155, ENSG00000273171, ENSG00000273179, ENSG00000273184, ENSG00000273189, ENSG00000273217, ENSG00000273249, ENSG00000273269, ENSG00000273270, ENSG00000273291, ENSG00000273297, ENSG00000273299, ENSG00000273331, ENSG00000273340, ENSG00000273341, ENSG00000273345,
ENSG00000273432, ENSG00000273472, ENSG00000273512, ENSG00000273537, ENSG00000273571, ENSG00000273596, ENSG00000273621, ENSG00000273628, ENSG00000273654, ENSG00000273674, ENSG00000273677, ENSG00000273734, ENSG00000273782, ENSG00000273784, ENSG00000273796, ENSG00000273812, ENSG00000273908, ENSG00000273961, ENSG00000273998, ENSG00000274086, ENSG00000274167, ENSG00000274259, ENSG00000274269, ENSG00000274293, ENSG00000274322,
ENSG00000274381, ENSG00000274396, ENSG00000274409, ENSG00000274430, ENSG00000274547, ENSG00000274579, ENSG00000274605, ENSG00000274647, ENSG00000274664, ENSG00000274760, ENSG00000274775, ENSG00000274798, ENSG00000274823, ENSG00000274835, ENSG00000274864, ENSG00000274874, ENSG00000274922, ENSG00000274934, ENSG00000274977, ENSG00000275069, ENSG00000275121, ENSG00000275130, ENSG00000275198, ENSG00000275294, ENSG00000275359,
ENSG00000275372, ENSG00000275386, ENSG00000275406, ENSG00000275468, ENSG00000275515, ENSG00000275559, ENSG00000275613, ENSG00000275630, ENSG00000275634, ENSG00000275645, ENSG00000275646, ENSG00000275674, ENSG00000275693, ENSG00000275733, ENSG00000275784, ENSG00000275833, ENSG00000275834, ENSG00000275871, ENSG00000275908, ENSG00000275945, ENSG00000276003, ENSG00000276058, ENSG00000276064, ENSG00000276087, ENSG00000276089,
ENSG00000276116, ENSG00000276141, ENSG00000276185, ENSG00000276210, ENSG00000276229, ENSG00000276302, ENSG00000276386, ENSG00000276418, ENSG00000276494, ENSG00000276609, ENSG00000276637, ENSG00000276670, ENSG00000276678, ENSG00000276680, ENSG00000276685, ENSG00000276718, ENSG00000276784, ENSG00000276805, ENSG00000276892, ENSG00000276919, ENSG00000276958, ENSG00000276991, ENSG00000277013, ENSG00000277040, ENSG00000277056,
ENSG00000277072, ENSG00000277108, ENSG00000277112, ENSG00000277119, ENSG00000277124, ENSG00000277129, ENSG00000277142, ENSG00000277269, ENSG00000277324, ENSG00000277427, ENSG00000277444, ENSG00000277460, ENSG00000277502, ENSG00000277511, ENSG00000277524, ENSG00000277542, ENSG00000277583, ENSG00000277599, ENSG00000277602, ENSG00000277694, ENSG00000277737, ENSG00000277782, ENSG00000277809, ENSG00000277828, ENSG00000277830,
ENSG00000277916, ENSG00000277922, ENSG00000277967, ENSG00000277986, ENSG00000277994, ENSG00000278013, ENSG00000278039, ENSG00000278050, ENSG00000278054, ENSG00000278077, ENSG00000278144, ENSG00000278200, ENSG00000278334, ENSG00000278404, ENSG00000278694, ENSG00000278773, ENSG00000278822, ENSG00000278876, ENSG00000278893, ENSG00000278901, ENSG00000278922, ENSG00000278928, ENSG00000278934, ENSG00000278952, ENSG00000278954,
ENSG00000278962, ENSG00000278966, ENSG00000278982, ENSG00000278986, ENSG00000278990, ENSG00000278993, ENSG00000278999, ENSG00000279015, ENSG00000279016, ENSG00000279029, ENSG00000279035, ENSG00000279040, ENSG00000279048, ENSG00000279063, ENSG00000279068, ENSG00000279069, ENSG00000279075, ENSG00000279084, ENSG00000279086, ENSG00000279096, ENSG00000279109, ENSG00000279114, ENSG00000279125, ENSG00000279126, ENSG00000279140,
ENSG00000279161, ENSG00000279164, ENSG00000279174, ENSG00000279198, ENSG00000279212, ENSG00000279227, ENSG00000279253, ENSG00000279255, ENSG00000279257, ENSG00000279259, ENSG00000279266, ENSG00000279271, ENSG00000279275, ENSG00000279283, ENSG00000279300, ENSG00000279306, ENSG00000279322, ENSG00000279326, ENSG00000279329, ENSG00000279346, ENSG00000279362, ENSG00000279363, ENSG00000279368, ENSG00000279369, ENSG00000279372,
ENSG00000279393, ENSG00000279407, ENSG00000279410, ENSG00000279413, ENSG00000279422, ENSG00000279423, ENSG00000279430, ENSG00000279444, ENSG00000279446, ENSG00000279455, ENSG00000279472, ENSG00000279487, ENSG00000279490, ENSG00000279491, ENSG00000279504, ENSG00000279517, ENSG00000279536, ENSG00000279537, ENSG00000279539, ENSG00000279559, ENSG00000279576, ENSG00000279579, ENSG00000279584, ENSG00000279601, ENSG00000279602,
ENSG00000279605, ENSG00000279609, ENSG00000279611, ENSG00000279613, ENSG00000279629, ENSG00000279631, ENSG00000279641, ENSG00000279663, ENSG00000279673, ENSG00000279689, ENSG00000279691, ENSG00000279698, ENSG00000279704, ENSG00000279708, ENSG00000279711, ENSG00000279713, ENSG00000279742, ENSG00000279753, ENSG00000279781, ENSG00000279791, ENSG00000279799, ENSG00000279806, ENSG00000279809, ENSG00000279813, ENSG00000279821,
ENSG00000279824, ENSG00000279825, ENSG00000279827, ENSG00000279835, ENSG00000279840, ENSG00000279859, ENSG00000279865, ENSG00000279877, ENSG00000279878, ENSG00000279879, ENSG00000279884, ENSG00000279886, ENSG00000279901, ENSG00000279907, ENSG00000279908, ENSG00000279930, ENSG00000279942, ENSG00000279977, ENSG00000279986, ENSG00000279988, ENSG00000279992, ENSG00000280003, ENSG00000280022, ENSG00000280032, ENSG00000280035,
ENSG00000280040, ENSG00000280046, ENSG00000280104, ENSG00000280116, ENSG00000280117, ENSG00000280129, ENSG00000280132, ENSG00000280137, ENSG00000280138, ENSG00000280149, ENSG00000280152, ENSG00000280154, ENSG00000280156, ENSG00000280161, ENSG00000280162, ENSG00000280167, ENSG00000280177, ENSG00000280186, ENSG00000280187, ENSG00000280194, ENSG00000280211, ENSG00000280217, ENSG00000280222, ENSG00000280225, ENSG00000280231,
ENSG00000280232, ENSG00000280233, ENSG00000280243, ENSG00000280247, ENSG00000280266, ENSG00000280277, ENSG00000280287, ENSG00000280299, ENSG00000280302, ENSG00000280303, ENSG00000280311, ENSG00000280331, ENSG00000280332, ENSG00000280340, ENSG00000280347, ENSG00000280367, ENSG00000280373, ENSG00000280379, ENSG00000280400, ENSG00000280414, ENSG00000280417, ENSG00000280426, ENSG00000280438, ENSG00000280440, ENSG00000280530,
ENSG00000280571, ENSG00000280575, ENSG00000280603, ENSG00000280607, ENSG00000280671, ENSG00000280717, ENSG00000280734, ENSG00000280778, ENSG00000280852, ENSG00000280890, ENSG00000280893, ENSG00000280904, ENSG00000280916, ENSG00000280987, ENSG00000281010, ENSG00000281039, ENSG00000281126, ENSG00000281311, ENSG00000281348, ENSG00000281501, ENSG00000281548, ENSG00000281566, ENSG00000281641, ENSG00000281656, ENSG00000281676,
ENSG00000281741, ENSG00000281808, ENSG00000282024, ENSG00000282199, ENSG00000282206, ENSG00000282278, ENSG00000282381, ENSG00000282527, ENSG00000282682, ENSG00000282718, ENSG00000282728, ENSG00000282827, ENSG00000282836, ENSG00000282840, ENSG00000282852, ENSG00000282870, ENSG00000282907, ENSG00000282933, ENSG00000282988, ENSG00000282993, ENSG00000282995, ENSG00000282996, ENSG00000283000, ENSG00000283010, ENSG00000283016,
ENSG00000283023, ENSG00000283040, ENSG00000283064, ENSG00000283108, ENSG00000283117, ENSG00000283138, ENSG00000283142, ENSG00000283143, ENSG00000283156, ENSG00000283179, ENSG00000283189, ENSG00000283196, ENSG00000283201, ENSG00000283208, ENSG00000283224, ENSG00000283233, ENSG00000283234, ENSG00000283251, ENSG00000283263, ENSG00000283299, ENSG00000283321, ENSG00000283332, ENSG00000283352, ENSG00000283355, ENSG00000283366,
ENSG00000283411, ENSG00000283430, ENSG00000283452, ENSG00000283467, ENSG00000283485, ENSG00000283515, ENSG00000283525, ENSG00000283528, ENSG00000283535, ENSG00000283549, ENSG00000283563, ENSG00000283577, ENSG00000283580, ENSG00000283590, ENSG00000283618, ENSG00000283619, ENSG00000283627, ENSG00000283635, ENSG00000283663, ENTPD1-AS1, ENTPD2, ENTPD3, ENTPD3-AS1, ENTPD4, ENTPD5,
ENTPD6, ENTPD7, ENTPD8, ENTR1, ENTREP1, ENTREP2, ENTREP3, ENY2, EOGT, EOLA1, EOLA1-DT, EOLA2, EOLA2-DT, EOMES, EP300, EP300-AS1, EP400, EP400P1, EPAS1, EPB41, EPB41L1, EPB41L2, EPB41L3, EPB41L4A, EPB41L4A-DT,
EPB41L4B, EPB41L5, EPB42, EPC1, EPC1-AS1, EPC2, EPCAM, EPCIP-AS1, EPG5, EPHA1, EPHA10, EPHA2, EPHA3, EPHA4, EPHA5, EPHA5-AS1, EPHA6, EPHA7, EPHB1, EPHB2, EPHB3, EPHB4, EPHB6, EPHX1, EPHX2,
EPIC1, EPIST, EPM2A, EPM2A-DT, EPM2AIP1, EPN1, EPN2, EPN3, EPO, EPOR, EPPIN, EPPK1, EPRS1, EPS15, EPS15-AS1, EPS15L1, EPS8, EPS8L1, EPS8L2, ERAL1, ERAP1, ERAP2, ERBB2, ERBB3, ERBB4,
ERBIN, ERC1, ERC2, ERCC1, ERCC2, ERCC3, ERCC4, ERCC5, ERCC6, ERCC6L, ERCC6L2, ERCC6L2-AS1, ERCC8, EREG, ERF, ERFE, ERG, ERG28, ERGIC1, ERGIC2, ERGIC3, ERH, ERI1, ERI2, ERI3,
ERICH1, ERICH6, ERICH6-AS1, ERLEC1, ERLIN1, ERLIN2, ERLN, ERMAP, ERMARD, ERMN, ERMP1, ERN1, ERO1A, ERO1B, ERP27, ERP29, ERP44, ERRFI1, ERV3-1, ERVK3-1, ERVMER34-1, ESAM, ESAM-AS1, ESCO1, ESCO2,
ESD, ESF1, ESPL1, ESPN, ESPNL, ESR1, ESR2, ESRP1, ESRP2, ESRRA, ESRRB, ESRRG, ESS2, ESYT1, ESYT2, ESYT3, ETAA1, ETF1, ETFA, ETFB, ETFBKMT, ETFDH, ETFRF1, ETHE1, ETNK1,
ETNK1-DT, ETNK2, ETNPPL, ETS1, ETS2, ETV1, ETV2, ETV3, ETV4, ETV5, ETV6, EVA1B, EVA1C, EVC, EVI2A, EVI5, EVI5L, EVL, EVPL, EVPLL, EWSAT1, EWSR1, EXD1, EXD2, EXD3,
EXO1, EXO5, EXOC1, EXOC2, EXOC3, EXOC3L1, EXOC3L2, EXOC3L4, EXOC4, EXOC5, EXOC5P1, EXOC6, EXOC6B, EXOC7, EXOC8, EXOG, EXOSC1, EXOSC10, EXOSC2, EXOSC3, EXOSC4, EXOSC5, EXOSC6, EXOSC7, EXOSC8,
EXOSC9, EXPH5, EXT1, EXT2, EXTL2, EXTL3, EXTL3-AS1, EYA1, EYA3, EYA4, EZH1, EZH2, EZR, EZR-AS1, F11-AS1, F11R, F12, F13A1, F2R, F2RL1, F2RL3, F3, F5, F7, F8,
FA2H, FAABTP, FAAH, FAAH2, FAAP100, FAAP20, FAAP24, FABP3, FABP5, FABP5P3, FABP5P5, FABP6, FADD, FADS1, FADS2, FADS3, FADS6, FAF1, FAF2, FAH, FAHD1, FAHD2A, FAHD2B, FAIM, FAIM2,
FALEC, FAM107A, FAM107B, FAM110A, FAM110B, FAM110C, FAM111A, FAM111A-DT, FAM111B, FAM114A1, FAM114A2, FAM117A, FAM117B, FAM120A, FAM120AOS, FAM120B, FAM120C, FAM124A, FAM124B, FAM131A, FAM131B, FAM131B-AS2, FAM131C, FAM133A, FAM133B,
FAM133GP, FAM135A, FAM135B, FAM13A, FAM13B, FAM13C, FAM149A, FAM149B1, FAM151B, FAM151B-DT, FAM156A, FAM157A, FAM157D, FAM161A, FAM161B, FAM162A, FAM167A, FAM167B, FAM168A, FAM168B, FAM169A, FAM169BP, FAM171A1, FAM171A2, FAM171B,
FAM174A, FAM174A-DT, FAM174B, FAM174C, FAM177B, FAM178B, FAM180A, FAM184A, FAM185A, FAM186B, FAM187A, FAM193A, FAM193B, FAM199X, FAM204A, FAM20A, FAM20B, FAM216A, FAM217A, FAM217B, FAM219A, FAM219B, FAM21EP, FAM220A, FAM221A,
FAM221B, FAM222A, FAM222A-AS1, FAM222B, FAM225A, FAM225B, FAM227A, FAM227B, FAM228B, FAM229B, FAM234A, FAM234B, FAM237B, FAM239C, FAM240B, FAM241A, FAM241B, FAM24A, FAM24B, FAM32A, FAM3A, FAM3B, FAM3C, FAM41C, FAM43A,
FAM47C, FAM47E, FAM47E-STBD1, FAM50A, FAM50B, FAM53A, FAM53B, FAM53B-AS1, FAM66B, FAM66C, FAM76A, FAM76B, FAM78A, FAM78B, FAM81A, FAM81B, FAM86B1, FAM86B3P, FAM86C1P, FAM86C2P, FAM86DP, FAM86EP, FAM86FP, FAM86GP, FAM86HP,
FAM86JP, FAM86KP, FAM88B, FAM89A, FAM89B, FAM8A1, FAM90A1, FAM90A10P, FAM91A1, FAM9C, FAN1, FANCA, FANCB, FANCD2, FANCD2P2, FANCE, FANCG, FANCI, FANCL, FANCM, FANK1, FANK1-AS1, FAP, FAR1, FAR2,
FAR2-AS1, FAR2P2, FAR2P3, FARP1, FARP2, FARS2, FARS2-AS1, FARSA, FARSB, FAS, FASN, FASTK, FASTKD1, FASTKD2, FASTKD3, FASTKD4, FASTKD5, FAT1, FAT3, FAT4, FAU, FAUP4, FAXC, FAXDC2, FBF1,
FBH1, FBL, FBLIM1, FBLL1, FBLN1, FBLN7, FBLP1, FBN2, FBN3, FBRS, FBRSL1, FBXL12, FBXL13, FBXL14, FBXL15, FBXL16, FBXL17, FBXL18, FBXL19, FBXL19-AS1, FBXL2, FBXL20, FBXL3, FBXL4, FBXL5,
FBXL6, FBXL7, FBXL8, FBXL9P, FBXO11, FBXO15, FBXO16, FBXO17, FBXO2, FBXO21, FBXO22, FBXO24, FBXO25, FBXO27, FBXO28, FBXO3, FBXO30, FBXO31, FBXO32, FBXO33, FBXO34, FBXO34-AS1, FBXO36, FBXO38, FBXO4,
FBXO41, FBXO42, FBXO43, FBXO44, FBXO45, FBXO46, FBXO48, FBXO5, FBXO6, FBXO7, FBXO8, FBXO9, FBXW11, FBXW2, FBXW4, FBXW4P1, FBXW5, FBXW7, FBXW8, FBXW9, FCER1G, FCER2, FCF1, FCGR2A, FCGRT,
FCHO1, FCHO2, FCHSD1, FCHSD2, FCMR, FCRL3-AS1, FCRLA, FCRLB, FCSK, FDFT1, FDPS, FDPSP3, FDX1, FDX2, FDXACB1, FDXR, FECH, FEM1A, FEM1B, FEM1C, FEN1, FENDRR, FER, FER1L4, FER1L6-AS1,
FERMT1, FERMT2, FERMT3, FERRY3, FEV, FEZ2, FEZF1, FEZF1-AS1, FFAR2, FFAR4, FGD2, FGD3, FGD4, FGD5-AS1, FGD6, FGF1, FGF10-AS1, FGF11, FGF12, FGF12-AS1, FGF13, FGF14-AS2, FGF14-IT1, FGF18, FGF19,
FGF2, FGF21, FGF22, FGF5, FGF7, FGF8, FGF9, FGFBP2, FGFBP3, FGFBP3-AS1, FGFR1, FGFR1OP2, FGFR2, FGFR3, FGFR3P6, FGFR4, FGFRL1, FGGY, FGL1, FGR, FH, FHAD1, FHDC1, FHIP1A, FHIP1A-DT,
FHIP1B, FHIP2A, FHIP2B, FHIT, FHL1, FHL1P1, FHL2, FHL3, FHOD1, FHOD3, FIBCD1, FIBIN, FIBP, FICD, FIG4, FIGN, FIGNL1, FILIP1L, FIP1L1, FIRRE, FIRRM, FIS1, FITM2, FIZ1, FJX1,
FKBP10, FKBP11, FKBP14, FKBP15, FKBP1A, FKBP2, FKBP3, FKBP4, FKBP5, FKBP6, FKBP7, FKBP8, FKBP9, FKBPL, FKRP, FKTN, FKTN-AS1, FLAD1, FLCN, FLG-AS1, FLI1, FLII, FLJ13224, FLJ30679, FLJ33534,
FLJ38576, FLJ46284, FLNA, FLNB, FLNC, FLNC-AS1, FLOT1, FLOT2, FLRT3, FLT1P1, FLT3, FLT3LG, FLT4, FLVCR1, FLVCR1-DT, FLVCR2, FLYWCH1, FLYWCH2, FMC1, FMC1-LUC7L2, FMN1, FMN2, FMNL1, FMNL1-AS1, FMNL2,
FMNL3, FMO4, FMO5, FMO6P, FMO9P, FMR1, FMR1-AS1, FN1, FN3K, FN3KRP, FNBP1, FNBP1L, FNBP4, FNDC1, FNDC1-AS1, FNDC10, FNDC11, FNDC3A, FNDC3B, FNDC5, FNIP1, FNIP2, FNTA, FNTB, FO704657.1,
FOCAD, FOCAD-AS1, FOLH1, FOS, FOSB, FOSL1, FOSL2, FOSL2-AS1, FOXA1, FOXA2, FOXA3, FOXB2, FOXC1, FOXD1, FOXD3, FOXD3-AS1, FOXF1, FOXH1, FOXI1, FOXJ1, FOXJ2, FOXJ3, FOXK1, FOXK2, FOXL2,
FOXL2NB, FOXM1, FOXN1, FOXN2, FOXN3, FOXN3-AS1, FOXN3-AS2, FOXN4, FOXO1, FOXO1B, FOXO3, FOXO4, FOXP1, FOXP2, FOXP4, FOXP4-AS1, FOXQ1, FOXR1, FOXRED1, FOXRED2, FOXS1, FP565171.1, FPGS, FPGT, FPGT-TNNI3K,
FPR1, FPR2, FRA10AC1, FRAS1, FRAT1, FRAT2, FREM2, FRG1, FRG1-DT, FRG1BP, FRG1CP, FRG1FP, FRG1HP, FRG1JP, FRK, FRMD3, FRMD3-AS1, FRMD4A, FRMD4B, FRMD5, FRMD6, FRMD6-AS1, FRMD8, FRMPD1, FRMPD4,
FRRS1, FRS2, FRS3, FRY, FRYL, FSAF1, FSBP, FSCN1, FSCN2, FSD1, FSD1L, FSIP1, FSIP2, FST, FSTL1, FSTL3, FSTL5, FTCD, FTCDNL1, FTH1, FTH1P10, FTH1P22, FTL, FTO, FTSJ1,
FTSJ3, FTX, FUBP1, FUBP3, FUCA1, FUCA2, FUNDC1, FUNDC2, FUOM, FURIN, FUS, FUT1, FUT3, FUT4, FUT5, FUT8, FUT9, FUZ, FXN, FXR1, FXR2, FXYD3, FXYD5, FXYD6, FXYD6-AS1,
FXYD6-FXYD2, FXYD7, FYB2, FYCO1, FYN, FYRD1, FYTTD1, FZD1, FZD2, FZD3, FZD4, FZD4-DT, FZD5, FZD6, FZD7, FZD8, FZD9, FZR1, G0S2, G2E3, G3BP1, G3BP2, G6PC3, G6PD, GAA,
GAB1, GAB2, GAB3, GABARAP, GABARAPL1, GABARAPL2, GABBR1, GABBR2, GABPA, GABPB1, GABPB2, GABRA1, GABRA2, GABRA3, GABRA5, GABRB2, GABRB3, GABRD, GABRE, GABRG1, GABRP, GABRQ, GAD1, GADD45A, GADD45B,
GADD45G, GADD45GIP1, GADL1, GAK, GAL, GAL3ST1, GAL3ST4, GALC, GALE, GALK1, GALK2, GALM, GALNS, GALNT1, GALNT10, GALNT11, GALNT12, GALNT14, GALNT15, GALNT16, GALNT17, GALNT18, GALNT18-AS1, GALNT2, GALNT3,
GALNT4, GALNT5, GALNT6, GALNT7, GALNT7-DT, GALNT9, GALNTL5, GALT, GAMT, GAN, GANAB, GANC, GAPDH, GAPDHP16, GAPDHP50, GAPVD1, GAR1, GAR1-DT, GAREM1, GAREM2, GARIN1B, GARIN5A, GARNL3, GARRE1, GARS1,
GART, GAS1, GAS1RR, GAS2, GAS2L1, GAS2L3, GAS5, GAS6, GAS6-DT, GAS7, GASK1A, GASK1B, GASK1B-AS1, GATA1, GATA2, GATA3, GATA3-AS1, GATA5, GATA6, GATA6-AS1, GATAD1, GATAD2A, GATAD2B, GATB, GATC,
GATD1, GATD1-DT, GATD3, GATM, GBA1, GBA1LP, GBA2, GBF1, GBGT1, GBP2, GBP5, GBX2, GBX2-AS1, GCA, GCAT, GCAWKR, GCC1, GCC2, GCC2-AS1, GCDH, GCFC2, GCH1, GCHFR, GCK, GCLC,
GCLM, GCN1, GCNT1, GCNT2, GCNT3, GCOM1, GCSAML, GCSH, GDA, GDAP1, GDAP1L1, GDAP2, GDE1, GDF11, GDF15, GDF5, GDF9, GDI1, GDI2, GDPD1, GDPD2, GDPD3, GDPD5, GDPGP1, GEMIN2,
GEMIN4, GEMIN5, GEMIN6, GEMIN7, GEMIN8, GEN1, GET1, GET3, GET4, GFAP, GFER, GFI1, GFI1B, GFM1, GFM2, GFOD1, GFOD2, GFOD3P, GFPT1, GFPT2, GFRA1, GFRA2, GFUS, GGA1, GGA2,
GGA3, GGACT, GGCT, GGCTP1, GGCX, GGH, GGN, GGNBP2, GGPS1, GGT1, GGT6, GGT7, GGTA1, GGTLC2, GGTLC4P, GH1, GHDC, GHET1, GHITM, GHR, GHRHR, GHRL, GHRLOS, GID4, GID8,
GIGYF2, GIHCG, GIN1, GINM1, GINS1, GINS2, GINS3, GINS4, GIPC1, GIPC2, GIPR, GIRGL, GIT1, GIT2, GJA3, GJB3, GJB6, GJC1, GJC2, GJC3, GJD2, GJD3, GK, GK5, GKAP1,
GLA, GLB1, GLB1L, GLB1L2, GLCCI1, GLCE, GLDC, GLDN, GLE1, GLG1, GLI1, GLI2, GLI3, GLI4, GLIPR1, GLIPR1L1, GLIPR1L2, GLIPR2, GLIS1, GLIS2, GLIS2-AS1, GLIS3, GLMN, GLMP, GLO1,
GLOD4, GLOD5, GLRA1, GLRA2, GLRA3, GLRB, GLRX, GLRX2, GLRX3, GLRX5, GLS, GLS2, GLT8D1, GLT8D2, GLTC1, GLTP, GLTPD2, GLUD1, GLUD1P2, GLUD1P3, GLUD2, GLUL, GLYATL1-AS1, GLYCTK, GLYR1,
GM2A, GMCL1, GMDS, GMDS-DT, GMEB1, GMEB2, GMFB, GMFG, GMIP, GMNC, GMNN, GMPPA, GMPPB, GMPR, GMPR2, GMPS, GMPSP1, GNA11, GNA12, GNA13, GNA14, GNA15, GNA15-DT, GNAI1, GNAI2,
GNAI3, GNAL, GNAO1, GNAO1-DT, GNAQ, GNAS, GNAS-AS1, GNAT1, GNAT2, GNAZ, GNB1, GNB1-DT, GNB1L, GNB2, GNB4, GNB5, GNE, GNG10, GNG11, GNG12, GNG12-AS1, GNG13, GNG2, GNG3, GNG4,
GNG5, GNG5B, GNG7, GNGT2, GNL1, GNL2, GNL3, GNL3L, GNPAT, GNPDA1, GNPDA2, GNPNAT1, GNPTAB, GNPTG, GNRHR2, GNS, GOLGA1, GOLGA2, GOLGA3, GOLGA4, GOLGA4-AS1, GOLGA5, GOLGA6L2, GOLGA6L7, GOLGA7
